Organism: Homo sapiens
Source: miEAA, GO Annotations indirect mature

microRNAs (4):
- hsa-miR-195-5p
- hsa-miR-15b-5p
- hsa-miR-15a-5p
- hsa-miR-16-5p

microRNA set: high-affinity L-arginine transmembrane transporter activity (GO:0005289)
